Organism: Homo sapiens
Source: Enrichr library PFOCR Pathways 2023
Set type: genes read from a pathway figure of a published paper
Resource: https://pfocr.wikipathways.org/

Genes (19):
- WNT3 (Wnt family member 3)
- PTEN (phosphatase and tensin homolog)
- STAT3 (signal transducer and activator of transcription 3)
- CCN5 (cellular communication network factor 5)
- SMAD2 (SMAD family member 2)
- HES3 (hes family bHLH transcription factor 3)
- RECK (reversion inducing cysteine rich protein with kazal motifs)
- JAG1 (jagged canonical Notch ligand 1)
- CCN2 (cellular communication network factor 2)
- LRP6 (LDL receptor related protein 6)
- APC (APC regulator of Wnt signaling pathway)
- PDCD4 (programmed cell death 4)
- LRP5 (LDL receptor related protein 5)
- SHH (sonic hedgehog signaling molecule)
- MTOR (mechanistic target of rapamycin kinase)
- SMAD4 (SMAD family member 4)
- SMO (smoothened, frizzled class receptor)
- TGFB2 (transforming growth factor beta 2)
- HOXB8 (homeobox B8)

Gene list: PMC3688919 F8
Study: PMC3688919
